Organism: Homo sapiens
Source: miEAA, NPInter mature

microRNAs (125):
hsa-miR-103a-2-5p, hsa-miR-106a-3p, hsa-miR-10a-3p, hsa-miR-1197, hsa-miR-1231, hsa-miR-124-3p, hsa-miR-1250-5p, hsa-miR-1251-5p, hsa-miR-125b-5p, hsa-miR-1275, hsa-miR-1283, hsa-miR-129-2-3p, hsa-miR-129-5p, hsa-miR-1304-5p, hsa-miR-1306-3p, hsa-miR-1323, hsa-miR-140-3p, hsa-miR-141-3p, hsa-miR-142-3p, hsa-miR-152-3p, hsa-miR-15b-5p, hsa-miR-16-1-3p, hsa-miR-186-3p, hsa-miR-188-3p, hsa-miR-18a-3p,
hsa-miR-18b-3p, hsa-miR-192-3p, hsa-miR-193b-3p, hsa-miR-195-3p, hsa-miR-199a-5p, hsa-miR-199b-5p, hsa-miR-200a-3p, hsa-miR-205-3p, hsa-miR-205-5p, hsa-miR-2052, hsa-miR-2054, hsa-miR-21-3p, hsa-miR-2110, hsa-miR-212-5p, hsa-miR-215-5p, hsa-miR-216a-3p, hsa-miR-218-1-3p, hsa-miR-223-3p, hsa-miR-224-5p, hsa-miR-300, hsa-miR-302a-3p, hsa-miR-302b-3p, hsa-miR-302c-3p, hsa-miR-302d-3p, hsa-miR-302e,
hsa-miR-30d-3p, hsa-miR-3119, hsa-miR-3133, hsa-miR-3139, hsa-miR-3140-3p, hsa-miR-3148, hsa-miR-3153, hsa-miR-3189-3p, hsa-miR-32-3p, hsa-miR-326, hsa-miR-329-3p, hsa-miR-330-3p, hsa-miR-338-3p, hsa-miR-362-3p, hsa-miR-362-5p, hsa-miR-370-3p, hsa-miR-372-3p, hsa-miR-373-3p, hsa-miR-374c-5p, hsa-miR-380-3p, hsa-miR-381-3p, hsa-miR-409-5p, hsa-miR-424-5p, hsa-miR-4271, hsa-miR-4282,
hsa-miR-4314, hsa-miR-433-3p, hsa-miR-450b-3p, hsa-miR-452-3p, hsa-miR-4644, hsa-miR-4676-3p, hsa-miR-485-3p, hsa-miR-491-3p, hsa-miR-495-3p, hsa-miR-497-3p, hsa-miR-499a-3p, hsa-miR-500a-3p, hsa-miR-500b-5p, hsa-miR-503-3p, hsa-miR-507, hsa-miR-513a-3p, hsa-miR-520a-3p, hsa-miR-520b-3p, hsa-miR-520c-3p, hsa-miR-520d-3p, hsa-miR-520e-3p, hsa-miR-520f-3p, hsa-miR-532-3p, hsa-miR-539-3p, hsa-miR-548c-3p,
hsa-miR-548d-3p, hsa-miR-548n, hsa-miR-548o-3p, hsa-miR-548t-5p, hsa-miR-551b-3p, hsa-miR-557, hsa-miR-5590-3p, hsa-miR-561-3p, hsa-miR-568, hsa-miR-5688, hsa-miR-590-3p, hsa-miR-615-3p, hsa-miR-625-3p, hsa-miR-636, hsa-miR-637, hsa-miR-655-3p, hsa-miR-665, hsa-miR-6835-3p, hsa-miR-6866-3p, hsa-miR-6884-5p, hsa-miR-708-3p, hsa-miR-764, hsa-miR-892c-3p, hsa-miR-9-5p, hsa-miR-922

microRNA set: PABPC4
